Organism: Xenopus tropicalis
Source: Gene Ontology annotations
Aspect: cellular component
Evidence codes: IBA biological aspect of ancestor; IEA electronic annotation

Genes annotated directly (3):
- copb2: part of, IBA
- cope: part of, IBA
- dipk2a (divergent protein kinase domain 2A): part of, IBA

Genes annotated directly: part of, IEA; IBA (7):
arcn1, copa, copb1, copg1, copg2, copz1, copz2

GO term: COPI vesicle coat
One of two multimeric complexes that forms a membrane vesicle coat. The mammalian COPI subunits are called alpha-, beta-, beta'-, gamma-, delta-, epsilon- and zeta-COP. Vesicles with COPI coats are found associated with Golgi membranes at steady state.
Identifier: GO:0030126
Synonyms: coatomer
Parent terms: is a vesicle coat; part of Golgi apparatus; part of COPI-coated vesicle membrane
